Disease: hypomyelinating leukodystrophy 9
Species: Rattus norvegicus
Database: Alliance of Genome Resources disease annotations
Description: A hypomyelinating leukodystrophy characterized by delayed psychomotor development, spasticity, and nystagmus starting in the first year of life that has material basis in compound heterozygous mutation in the RARS gene on chromosome 5q34.
Identifier: DOID:0060791
Synonyms: HLD9; RARS1-RELATED CONDITION; RARS-related autosomal recessive hypomyelinating leukodystrophy; RARS-RELATED DISORDERS
Parent terms: is a autosomal recessive disease; is a hypomyelinating leukodystrophy
Evidence codes: IEA electronic annotation

Associated genes (1):
- Rars1 (arginyl-tRNA synthetase 1): implicated via orthology, IEA based on RARS1 (Hsa)
